GO term: secretory vesicle
Species: Caenorhabditis elegans
Database: Gene Ontology annotations
Description: A cytoplasmic, membrane bound vesicle that is capable of fusing to the plasma membrane to release its contents into the extracellular space.
Identifier: GO:0099503
Parent terms: is a cytoplasmic vesicle
Child terms with annotated genes: secretory granule (26); exocytic vesicle (49)
Aspect: cellular component
Evidence codes: IBA biological aspect of ancestor; IDA direct assay

Genes annotated directly (5):
- aex-1 (C2 domain-containing protein aex-1): is active in, IBA
- F54G2.1 (BAI1-associated protein 3): is active in, IBA
- rab-10 (Ras-related protein Rab-10): is active in, IBA
- swm-1 (Serine protease inhibitor swm-1): located in, IDA PMID:30470702
- try-5 (Trypsin-like protease try-5): located in, IDA PMID:22125495; IDA PMID:30470702

Further genes annotated to more specific terms (64):
- aex-6 (small monomeric GTPase)
- arl-8 (ADP-ribosylation factor-like protein 8B)
- C18B2.5 (G domain-containing protein)
- cat-1 (Major facilitator superfamily (MFS) profile domain-containing protein)
- cav-1 (Caveolin;Caveolin-1)
- cho-1 (High-affinity choline transporter 1)
- cla-1 (Protein clarinet)
- clic-1 (Clathrin light chain)
- DH11.5 (C2 domain-containing protein)
- dop-3 (Dopamine receptor 3)
- dpy-23 (AP-2 complex subunit mu)
- eat-4 (Major facilitator superfamily (MFS) profile domain-containing protein;putative vesicular glutamate transporter eat-4)
- flwr-1 (Calcium channel flower)
- ida-1 (Receptor-type tyrosine-protein phosphatase-like ida-1)
- itr-1 (Inositol 1,4,5-trisphosphate receptor itr-1)
- lgc-46 (putative ligand-gated ion channel 46)
- lnp-1 (Endoplasmic reticulum junction formation protein lunapark;Endoplasmic reticulum junction formation protein lunapark-1)
- mctp-1 (C2 domain-containing protein)
- mfsd-6 (Major facilitator superfamily associated domain-containing protein)
- rab-11.1 (Ras-related protein rab-11.1)
- rab-3 (Ras-related protein Rab-3)
- rab-6.1 (Ras-related protein rab-6.1)
- rbf-1 (Rabphilin-1)
- ric-19 (Resistance to inhibitors of cholinesterase protein 19)
- sam-4 (BLOC-1-related complex subunit 5)
- sbt-1 (Neuroendocrine protein 7B2)
- sep-1 (Separin homolog sep-1)
- slc-17.1 (Sialin)
- snb-1 (Synaptobrevin-1)
- sng-1 (Synaptogyrin homolog 1)
- snn-1 (ATP-grasp domain-containing protein)
- snpn-1 (SNAPIN protein homolog)
- snt-1 (C2 domain-containing protein;Synaptotagmin-1)
- snt-2 (Synaptotagmin 2)
- snt-3 (C2 domain-containing protein)
- snt-4 (C2 domain-containing protein)
- snt-5 (C2 domain-containing protein)
- snt-6 (C2 domain-containing protein)
- snt-7 (C2 domain-containing protein)
- sph-1 (MARVEL domain-containing protein)
- sue-1 (C2 domain-containing protein)
- sup-1 (Protein SUP-1)
- syx-17 (t-SNARE coiled-coil homology domain-containing protein)
- syx-4 (Putative syntaxin-4)
- syx-7 (t-SNARE coiled-coil homology domain-containing protein)
- T27E4.1 (C2 domain-containing protein)
- tbh-1 (Tyramine beta-hydroxylase)
- tom-1 (Lethal giant larvae homologue 2 domain-containing protein;V-SNARE coiled-coil homology domain-containing protein)
- ugtp-1 (UDP-galactose translocator 1)
- unc-11 (Phosphatidylinositol-binding clathrin assembly protein unc-11)
- unc-13 (Phorbol ester/diacylglycerol-binding protein unc-13;Protein kinase C)
- unc-17 (Vesicular acetylcholine transporter unc-17)
- unc-18 (Acetylcholine regulator unc-18)
- unc-26 (Synaptojanin)
- unc-31 (Calcium-dependent secretion activator)
- unc-41 (Putative stoned B-like protein)
- unc-47 (Vesicular GABA transporter)
- unc-57 (Endophilin-A homolog)
- uncp-18 (Syntaxin-binding protein 1)
- vglu-2 (Major facilitator superfamily (MFS) profile domain-containing protein)
- vglu-3 (putative vesicular glutamate transporter vglu-3)
- vha-5 (V-type proton ATPase 116 kDa subunit a 2)
- Y57G11C.22 (PRKCA-binding protein)
- ZK154.4 (uncharacterized protein)
